# Autosomal recessive spastic paraplegia type 60 ORPHA:401800

Organism: Homo sapiens
Source: Enrichr library Orphanet Augmented 2021
Set type: genes associated with a disease
Resource: http://www.orphadata.org/

Genes (101):
- AGTPBP1 (ATP/GTP binding carboxypeptidase 1)
- AP5M1 (adaptor related protein complex 5 subunit mu 1)
- ARMC8 (armadillo repeat containing 8)
- ATF7IP (activating transcription factor 7 interacting protein)
- BCLAF1 (BCL2 associated transcription factor 1)
- BRAF (B-Raf proto-oncogene, serine/threonine kinase)
- BTAF1 (B-TFIID TATA-box binding protein associated factor 1)
- C2CD5 (C2 calcium dependent domain containing 5)
- C9orf72 (C9orf72-SMCR8 complex subunit)
- CCNT2 (cyclin T2)
- CDC40 (cell division cycle 40)
- CENPC (centromere protein C)
- CEP120 (centrosomal protein 120)
- CEP57 (centrosomal protein 57)
- CLK1 (CDC like kinase 1)
- CNOT8 (CCR4-NOT transcription complex subunit 8)
- CRBN (cereblon)
- DDX3X (DEAD-box helicase 3 X-linked)
- DDX6 (DEAD-box helicase 6)
- DMTF1 (cyclin D binding myb like transcription factor 1)
- DOP1A (DOP1 leucine zipper like protein A)
- EIF4A2 (eukaryotic translation initiation factor 4A2)
- ELF2 (E74 like ETS transcription factor 2)
- EPC2 (enhancer of polycomb 2)
- EPS15 (epidermal growth factor receptor pathway substrate 15)
- EXOC2 (exocyst complex component 2)
- FBXO3 (F-box protein 3)
- FBXO38 (F-box protein 38)
- GABPA (GA binding protein transcription factor subunit alpha)
- GPBP1 (GC-rich promoter binding protein 1)
- HEATR5B (HEAT repeat containing 5B)
- IKZF5 (IKAROS family zinc finger 5)
- KLHL24 (kelch like family member 24)
- MAP3K7 (mitogen-activated protein kinase kinase kinase 7)
- MARCHF7 (membrane associated ring-CH-type finger 7)
- MATR3 (matrin 3)
- METTL14 (methyltransferase 14, N6-adenosine-methyltransferase non-catalytic subunit)
- MKLN1 (muskelin 1)
- MORC3 (MORC family CW-type zinc finger 3)
- MTF2 (metal response element binding transcription factor 2)
- PAPOLG (poly(A) polymerase gamma)
- PHF3 (PHD finger protein 3)
- PHIP (PHIP subunit of CUL4-Ring ligase complex)
- PIKFYVE (phosphoinositide kinase, FYVE-type zinc finger containing)
- PJA2 (praja ring finger ubiquitin ligase 2)
- PNRC2 (proline rich nuclear receptor coactivator 2)
- POLR2B (RNA polymerase II subunit B)
- PPP2R5C (protein phosphatase 2 regulatory subunit B'gamma)
- PPWD1 (peptidylprolyl isomerase domain and WD repeat containing 1)
- PTAR1 (protein prenyltransferase alpha subunit repeat containing 1)
- PTBP2 (polypyrimidine tract binding protein 2)
- PUM2 (pumilio RNA binding family member 2)
- RAB8B (RAB8B, member RAS oncogene family)
- RANBP6 (RAN binding protein 6)
- RAPGEF6 (Rap guanine nucleotide exchange factor 6)
- RASA2 (RAS p21 protein activator 2)
- RBM39 (RNA binding motif protein 39)
- RBM5 (RNA binding motif protein 5)
- RLF (RLF zinc finger)
- RMP64 (ribonuclease MRP subunit p64)
- RNF38 (ring finger protein 38)
- RNMT (RNA guanine-7 methyltransferase)
- RSBN1 (round spermatid basic protein 1)
- SACM1L (SAC1 like phosphatidylinositide phosphatase)
- SCAF8 (SR-related CTD associated factor 8)
- SENP7 (SUMO specific peptidase 7)
- SERINC1 (serine incorporator 1)
- SF3B1 (splicing factor 3b subunit 1)
- SLC71A1 (solute carrier family 71 member 1)
- SLU7 (spliceosome associated SLU7)
- SMARCA5 (SNF2 related chromatin remodeling ATPase 5)
- SNRK (SNF related kinase)
- SP3 (Sp3 transcription factor)
- SP4 (Sp4 transcription factor)
- SPAST (spastin)
- SWT1 (SWT1 RNA endoribonuclease homolog)
- TASOR (transcription activation suppressor)
- TIA1 (TIA1 cytotoxic granule associated RNA binding protein)
- TOPORS (TOP1 binding arginine/serine rich protein, E3 ubiquitin ligase)
- TPP2 (tripeptidyl peptidase 2)
- TRAPPC11 (trafficking protein particle complex subunit 11)
- TRAPPC8 (trafficking protein particle complex subunit 8)
- TTC21B (tetratricopeptide repeat domain 21B)
- UBE2D3 (ubiquitin conjugating enzyme E2 D3)
- UBXN7 (UBX domain protein 7)
- USPL1 (ubiquitin specific peptidase like 1)
- WAC (WW domain containing adaptor with coiled-coil)
- WDR48 (WD repeat domain 48)
- YTHDC1 (YTH N6-methyladenosine RNA binding protein C1)
- ZBTB33 (zinc finger and BTB domain containing 33)
- ZBTB44 (zinc finger and BTB domain containing 44)
- ZDHHC17 (zDHHC palmitoyltransferase 17)
- ZKSCAN8 (zinc finger with KRAB and SCAN domains 8)
- ZNF184 (zinc finger protein 184)
- ZNF24 (zinc finger protein 24)
- ZNF292 (zinc finger protein 292)
- ZNF484 (zinc finger protein 484)
- ZNF644 (zinc finger protein 644)
- ZNF776 (zinc finger protein 776)
- ZRANB2 (zinc finger RANBP2-type containing 2)
- ZSCAN26 (zinc finger and SCAN domain containing 26)
